Organism: Homo sapiens
Source: DGIdb

Targets (15):
- CYP2E1 (cytochrome P450 family 2 subfamily E member 1): NCI
- MGMT (O-6-methylguanine-DNA methyltransferase): NCI
- MLANA (melan-A): NCI
- HMGB1 (high mobility group box 1): NCI
- CCL3 (C-C motif chemokine ligand 3): NCI
- NOP2 (NOP2 nucleolar protein): NCI
- STRAP (serine/threonine kinase receptor associated protein): NCI
- IL1R1 (interleukin 1 receptor type 1): NCI
- ERBB2 (erb-b2 receptor tyrosine kinase 2): NCI
- NOS1 (nitric oxide synthase 1): NCI
- TLR4 (toll like receptor 4): NCI
- DPYD (dihydropyrimidine dehydrogenase): NCI
- CYP1B1 (cytochrome P450 family 1 subfamily B member 1): NCI
- EPCAM (epithelial cell adhesion molecule): NCI
- SHBG (sex hormone binding globulin): NCI

Compound: ADJUVANT
